Organism: Caenorhabditis elegans
Source: Alliance of Genome Resources curated wild-type expression

Genes expressed here (6):
- egl-18 (Putative transcription factor egl-18): (Nematoda Life Stage, in situ reporter) PMID:11532911
- elt-6 (Transcription factor elt-6): (Nematoda Life Stage, in situ reporter) PMID:11532911
- hlh-2 (Helix-loop-helix protein hlh-2): (Nematoda Life Stage, immunohistochemistry) PMID:9187144
- pes-1 (Forkhead box protein pes-1): (Nematoda Life Stage, in situ reporter) PMID:8162851
- pha-4 (Defective pharyngeal development protein 4): (Nematoda Life Stage, in situ reporter) PMID:18587405
- ref-1 (Regulator of fusion ref-1): (Nematoda Life Stage, in situ reporter) PMID:16376329

Structure: ABaraaaap
embryonic cell
Identifier: WBbt:0006311
Parent terms: is a embryonic cell
